Organism: Homo sapiens
Source: Harmonizome dataset GeneSigDB Published Gene Signatures
Set type: PubMedID
Association: gene-PubMedID associations by PubMedID of publication reporting gene signature
Measurement: association by data aggregation

Genes (44):
- ATP5F1A (ATP synthase F1 subunit alpha)
- C11orf21 (chromosome 11 open reading frame 21)
- CCDC90B (coiled-coil domain containing 90B)
- CCT3 (chaperonin containing TCP1 subunit 3)
- CD52 (CD52 molecule)
- CFAP20 (cilia and flagella associated protein 20)
- CMTM6 (CKLF like MARVEL transmembrane domain containing 6)
- COMMD3 (COMM domain containing 3)
- DESI2 (desumoylating isopeptidase 2)
- DUT (deoxyuridine triphosphatase)
- FTLP3 (ferritin light chain pseudogene 3)
- GMFB (glia maturation factor beta)
- GORASP2 (golgi reassembly stacking protein 2)
- HSPA4 (heat shock protein family A (Hsp70) member 4)
- IL17RA (interleukin 17 receptor A)
- MIR1227 (microRNA 1227)
- MRFAP1L1 (Morf4 family associated protein 1 like 1)
- MTRF1L (mitochondrial translation release factor 1 like)
- NAP1L1 (nucleosome assembly protein 1 like 1)
- NREP (neuronal regeneration related protein)
- PLEKHA5 (pleckstrin homology domain containing A5)
- PPP2R2A (protein phosphatase 2 regulatory subunit Balpha)
- PRP4K (pre-mRNA processing factor kinase PRP4K)
- PUM2 (pumilio RNA binding family member 2)
- R3HDM1 (R3H domain containing 1)
- RAB5IF (RAB5 interacting factor)
- RALA (RAS like proto-oncogene A)
- RAPGEF2 (Rap guanine nucleotide exchange factor 2)
- RBBP4 (RB binding protein 4, chromatin remodeling factor)
- RRAGC (Ras related GTP binding C)
- SEC11A (SEC11 homolog A, signal peptidase complex subunit)
- SEC23B (SEC23 homolog B, COPII component)
- SINHCAF (SIN3-HDAC complex associated factor)
- SLC25A46 (solute carrier family 25 member 46)
- SMIM19 (small integral membrane protein 19)
- SNORA28 (small nucleolar RNA, H/ACA box 28)
- SRPRB (SRP receptor subunit beta)
- ST13 (ST13 Hsp70 interacting protein)
- TARDBP (TAR DNA binding protein)
- TOMM70 (translocase of outer mitochondrial membrane 70)
- TSPO (translocator protein)
- TTYH2 (tweety family member 2)
- UBE2E1 (ubiquitin conjugating enzyme E2 E1)
- ZNF544 (zinc finger protein 544)

Gene set: 16909099-SuppTable3
Study: PMID:16909099
Link: http://genesigdb.org/genesigdb/signaturedetail.jsp?signatureId=16909099-SuppTable3
